# ornithine metabolic process

Organism: Pseudomonas aeruginosa PAO1
Source: Gene Ontology annotations
Aspect: biological process
Evidence codes: IEA electronic annotation

The chemical reactions and pathways involving ornithine, an amino acid only rarely found in proteins, but which is important in living organisms as an intermediate in the reactions of the urea cycle and in arginine biosynthesis.

Genes annotated directly (2):
- arcB (ornithine carbamoyltransferase): involved in, IEA
- argF (ornithine carbamoyltransferase): involved in, IEA

Further genes annotated to more specific terms (2):
argJ oruR

Identifier: GO:0006591
Synonyms: ornithine metabolism
Parent terms: is a non-proteinogenic amino acid metabolic process
Child terms with annotated genes: L-ornithine biosynthetic process (1); L-ornithine catabolic process (1)
